GO term: ERK1 and ERK2 cascade
Species: Xenopus tropicalis
Database: Gene Ontology annotations
Description: A MAPK cascade containing at least the ERK1 or ERK2 MAP kinases. It starts with the activation of a MAP3K, and the consecutive activation of a MPK2K and of ERK1 or ERK2. The cascade can also contain an additional tier: the upstream MAP4K. The kinases in each tier phosphorylate and activate the kinase in the downstream tier. The ERK1/ERK2 cascade is activated by mitogens, growth factors, G protein-coupled receptors, and results in cellular responses such as cell proliferation, cell differentiation and development.
Identifier: GO:0070371
Synonyms: ERK1 and ERK2 signaling pathway; ERK1 and ERK2 signalling pathway; ERK1/2 cascade; extracellular signal-regulated kinase 1/2 (ERK1/2) cascade; extracellular signal-regulated kinase 1/2 cascade
Parent terms: is a MAPK cascade
Aspect: biological process
Evidence codes: ISS sequence or structural similarity

Genes annotated directly (1):
- zfp36l2 (ZFP36 ring finger protein-like 2): acts upstream of or within, ISS
